# neurodevelopmental disorder with poor growth, spastic tetraplegia, and hearing loss

Organism: Drosophila melanogaster
Source: Alliance of Genome Resources disease annotations
Evidence codes: IEA electronic annotation

An autosomal recessive intellectual developmental disorder that is characterized by poor growth, spastic tetraplegia, and hearing loss and that has material basis in homozygous mutation in the PSMC1 gene on chromosome 14q32.

Associated genes (1):
- Rpt2 (Regulatory particle triple-A ATPase 2): implicated via orthology, IEA based on PSMC1 (Hsa) | implicated, CEC (P{GD11600}unspecified) PMID:35861243

Identifier: DOID:0081324
Synonyms: Birk-Aharoni syndrome; BKAH; NEDGTH
Parent terms: is a autosomal recessive intellectual developmental disorder; is a quadriplegia; is a Hearing Loss; is a Growth Disorders
